Organism: Canis lupus familiaris
Source: Gene Ontology annotations
Aspect: biological process
Evidence codes: IBA biological aspect of ancestor; IEA electronic annotation

Genes annotated directly: involved in, IBA (4):
CHMP1A, CHMP2A, CHMP2B, CHMP3

Genes annotated directly: involved in, IEA (6):
- CHMP4C (charged multivesicular body protein 4C)
- RILP (Rab interacting lysosomal protein)
- VPS36 (vacuolar protein sorting 36 homolog)
- VPS28 (VPS28 subunit of ESCRT-I)
- SORT1 (sortilin 1)
- VPS4A (vacuolar protein sorting 4 homolog A)

Further genes annotated to more specific terms (17):
A0A8I3S365, CHMP4A, CHMP4B, CHMP5, CHMP7, LEPROT, LEPROTL1, LYST, MVB12A, PTPN23, RUFY4, SNF8, SNX32, STAM, VCP, VPS25, VTA1

GO term: endosome transport via multivesicular body sorting pathway
The directed movement of substances from endosomes to lysosomes or vacuoles by a pathway in which molecules are sorted into multivesicular bodies, which then fuse with the target compartment.
Identifier: GO:0032509
Synonyms: endosome transport via MVB sorting pathway
Parent terms: is a endosomal transport; is a multivesicular body sorting pathway
Child terms with annotated genes: endosome to lysosome transport via multivesicular body sorting pathway (6); late endosome to vacuole transport via multivesicular body sorting pathway (15)
